DFB
Homo sapiens, Probes & Drugs

Targets (6):
- BLM (BLM RecQ like helicase): biochemical pActivity 4.35
- CHRM5 (cholinergic receptor muscarinic 5): cellular pActivity 5.58
- GRM5 (glutamate metabotropic receptor 5): allosteric modulator; biochemical pActivity 7.05; cellular pActivity 8.63
- NPC1 (NPC intracellular cholesterol transporter 1): biochemical pActivity 4.79
- PMP22 (peripheral myelin protein 22): biochemical pActivity 6.02
- RAB9A (RAB9A, member RAS oncogene family): biochemical pActivity 4.84
